Organism: Danio rerio
Source: FishEnrichr library GO Biological Process GeneRIF
Set type: genes linked to the term through PubMed papers that mention both

Genes (16):
hsp90aa1.1 mef2aa mef2ab mef2b mef2ca mef2cb mef2d myo18aa naca smyd1b smyhc1 tnnt2c tnnt3a tnnt3b ttn.2 unc45b

Set: striated muscle myosin thick filament assembly (GO:0071688)
